# siah

Organism: Homo sapiens
Source: Harmonizome dataset GeneRIF Biological Term Annotations
Set type: biological term
Association: gene-biological term associations from literature-supported statements describing functions of genes
Measurement: association by literature curation

Genes (7):
SNCA SIAH1 SNCAIP GSK3B OGDH UBE2E2 SIAH2
